Organism: Homo sapiens
Source: miEAA, NPInter mature

microRNAs (18):
hsa-miR-30b-3p, hsa-miR-3175, hsa-miR-30c-2-3p, hsa-miR-330-3p, hsa-miR-146b-3p, hsa-miR-146a-3p, hsa-miR-320d, hsa-miR-491-3p, hsa-miR-589-3p, hsa-miR-320c, hsa-miR-4429, hsa-miR-4315, hsa-miR-138-2-3p, hsa-miR-320b, hsa-miR-190a-5p, hsa-miR-30c-1-3p, hsa-miR-190b-5p, hsa-miR-548b-3p

microRNA set: CSNK2A2
